Organism: Schizosaccharomyces pombe
Source: PomBase single-locus phenotype annotations

Genes whose perturbation gives this phenotype (6):
- cgs2 (dual-specifity cAMP/cGMP phosphodiesterase Cgs2): cgs2delta (deletion, Western blot assay) PMID:24928510
- tor2 (TORC1 serine/threonine protein kinase Tor2): tor2-L1310P (amino_acid_mutation, Not assayed or wild type, Western blot assay) PMID:20144990
- rho2 (Rho family GTPase Rho2): rho2delta (deletion, Western blot assay) PMID:24928510
- pck2 (protein kinase C Pck2): pck2delta (deletion, Western blot assay) PMID:24928510
- ryh1 (Rab family GTPase Ryh1): ryh1-Q70L (amino_acid_mutation, Not assayed or wild type, Western blot assay) PMID:25590601
- pmk1 (MAP kinase Pmk1): pmk1delta (deletion, Western blot assay) PMID:24928510

Phenotype: increased protein phosphorylation during glucose starvation
A cellular process phenotype in which the phosphorylation of one or more specific proteins occurs to a greater extent than normal when the cell is subject to glucose starvation.
Identifier: FYPO:0005197
Synonyms: increased protein phosphorylation during glucose depletion; increased protein phosphorylation during glucose deprivation
Parent terms: is a increased protein phosphorylation
